MRS1086
Homo sapiens, Probes & Drugs

Targets (4):
- ADORA1 (adenosine A1 receptor): antagonist; biochemical pActivity 4.49
- ADORA2A (adenosine A2a receptor): antagonist; biochemical pActivity 4.6
- ADORA2B (adenosine A2b receptor): biochemical pActivity 4.57
- ADORA3 (adenosine A3 receptor): cellular pActivity 5.14
